Organism: Rattus norvegicus
Source: Gene Ontology annotations
Aspect: molecular function
Evidence codes: IBA biological aspect of ancestor; IEA electronic annotation; IMP mutant phenotype; ISO sequence orthology

Genes annotated directly (2):
- Grm2: enables, IMP PMID:12837619; IBA; IEA; ISO
- Grm3: enables, IMP PMID:12694929; IBA; IEA; ISO

GO term: group II metabotropic glutamate receptor activity
A G protein-coupled receptor that is activated by trans-1-aminocyclopentane-1,3-dicarboxylic acid (t-ACPD) and inhibits adenylate cyclase activity.
Identifier: GO:0001641
Parent terms: is a adenylate cyclase inhibiting G protein-coupled glutamate receptor activity
